achalasia
Danio rerio, Alliance of Genome Resources disease annotations

An esophageal disease that is characterized by an inability of the esophagus to move food toward the stomach resulting from the lower esophogeal sphincter not fully relaxing during swallowing.

Identifier: DOID:9164
Synonyms: achalasia of cardia; achalasia of esophagus; achalasias; cardiospasm; cardiospasms; esophageal achalasia
Parent terms: is a dyskinesia of esophagus
Child terms with annotated genes: triple-A syndrome (1); neurodevelopmental disorder with achalasia, polyneuropathy, and alacrima (1); Familial Esophageal Achalasia (2)
Evidence codes: IEA electronic annotation

Associated genes (16):
- aaas (aladin WD repeat nucleoporin): implicated via orthology, IEA based on AAAS (Hsa)
- bud13 (BUD13 homolog): implicated via orthology, IEA based on BUD13 (Hsa)
- lmna (lamin A): implicated via orthology, IEA based on Lmna (Mmu)
- mhc2d8.45b1 (major histocompatibility complex class II d8.45b1): implicated via orthology, IEA based on HLA-DQB1 (Hsa)
- mhc2daa (major histocompatibility complex class II DAA gene): implicated via orthology, IEA based on HLA-DQA1 (Hsa)
- mhc2dab (major histocompatibility complex class II DAB gene): implicated via orthology, IEA based on HLA-DQB1 (Hsa)
- mhc2dbb (major histocompatibility complex class II DBB gene): implicated via orthology, IEA based on HLA-DQB1 (Hsa)
- mhc2dcb (major histocompatibility complex class II DCB gene): implicated via orthology, IEA based on HLA-DQB1 (Hsa)
- mhc2dga (major histocompatibility complex class II DGA gene): implicated via orthology, IEA based on HLA-DQA1 (Hsa)
- mhc2dgb (major histocompatibility complex class II DGB gene): implicated via orthology, IEA based on HLA-DQB1 (Hsa)
- nos1 (nitric oxide synthase 1 (neuronal)): implicated via orthology, IEA based on Nos1 (Mmu)
- si:busm1-194e12.8 (si:busm1-194e12.8): implicated via orthology, IEA based on HLA-DQA1 (Hsa)
- spry2 (sprouty RTK signaling antagonist 2): implicated via orthology, IEA based on Spry2 (Mmu)
- vipr1a (vasoactive intestinal peptide receptor 1a): implicated via orthology, IEA based on VIPR1 (Hsa)
- vipr1b (vasoactive intestinal peptide receptor 1b): implicated via orthology, IEA based on VIPR1 (Hsa)
- zgc:123107 (zgc:123107): implicated via orthology, IEA based on HLA-DQA1 (Hsa)

Further genes annotated to more specific terms (3):
gmppaa, ndc1, gmppab
